# Germ Cell Tumor

Organism: Homo sapiens
Source: miEAA, HMDD precursor

microRNAs (7):
- hsa-mir-122
- hsa-mir-302a
- hsa-mir-302d
- hsa-mir-367
- hsa-mir-371a
- hsa-mir-372
- hsa-mir-373
